# sphingolipid biosynthetic process

Organism: Aspergillus nidulans FGSC A4
Source: Gene Ontology annotations
Aspect: biological process
Evidence codes: IBA biological aspect of ancestor; IEA electronic annotation; IMP mutant phenotype; ISA sequence alignment; ISS sequence or structural similarity

The chemical reactions and pathways resulting in the formation of sphingolipids, any of a class of lipids containing the long-chain amine diol sphingosine or a closely related base (a sphingoid).

Genes annotated directly (6):
- lcbA (serine C-palmitoyltransferase LCB1): acts upstream of or within, IMP PMID:11509663; ISA PMID:11509663
- tsc10: involved in, IBA; IEA; ISS
- ANIA_04991 (inositol phosphorylceramide synthase aurA): involved in, IBA | acts upstream of or within, IMP PMID:10102364; ISA PMID:10102364
- AN5861: involved in, IEA
- sur2 (sphingosine hydroxylase): acts upstream of or within, IMP PMID:16394102; IMP PMID:17409079
- ANIA_04405 (sphingolipid delta(4)-desaturase family protein): involved in, IEA

Genes annotated directly: involved in, IBA (9):
ANIA_00981, ANIA_01950, ANIA_03249, ANIA_05000, ANIA_05850, ANIA_06435, ANIA_07601, ANIA_08117, ANIA_08896

Further genes annotated to more specific terms (15):
ANIA_00918 ANIA_01176 ANIA_02333 ANIA_02464 ANIA_03927 ANIA_04245 ANIA_04332 ANIA_05688 ANIA_06534 ANIA_07375 ANIA_08806 ANIA_10452 ANIA_10529 ANIA_11000 lcb2

Identifier: GO:0030148
Synonyms: sphingolipid anabolism; sphingolipid biosynthesis; sphingolipid formation; sphingolipid synthesis
Parent terms: is a sphingolipid metabolic process; is a lipid biosynthetic process
Child terms with annotated genes: glycosphingolipid biosynthetic process (5); ceramide biosynthetic process (13); sphingoid biosynthetic process (7)
